Organism: Rattus norvegicus
Source: Gene Ontology annotations
Aspect: biological process
Evidence codes: ISO sequence orthology

Genes annotated directly (2):
- Mir23a (microRNA 23a): acts upstream of, ISO
- Mir27a (microRNA 27a): acts upstream of, ISO

GO term: positive regulation of Fas signaling pathway
Any process that activates or increases the frequency, rate or extent of Fas signaling pathway.
Identifier: GO:1902046
Synonyms: positive regulation of Apo-1 signaling pathway; positive regulation of CD95 signaling pathway; positive regulation of Fas receptor signaling pathway; positive regulation of FasR signaling pathway; up regulation of Apo-1 signaling pathway; up regulation of CD95 signaling pathway
Parent terms: is a positive regulation of signal transduction; is a regulation of Fas signaling pathway
Regulates: positively regulates Fas signaling pathway
